# mRNA splicing, via spliceosome (GO:0000398)

Organism: Caenorhabditis elegans
Source: WormEnrichr library GO Biological Process 2018
Set type: genes annotated to a Gene Ontology biological process

Genes (74):
- sftb-2 (PSP proline-rich domain-containing protein)
- cwc-15 (Spliceosome-associated protein CWC15 homolog)
- mec-8 (RRM domain-containing protein)
- rnp-2 (RRM domain-containing protein)
- lsm-4 (putative U6 snRNA-associated Sm-like protein LSm4)
- pqn-80 (HUN domain-containing protein;Hpc2-related domain-containing protein)
- phf-5 (PHD finger-like domain-containing protein 5A)
- uaf-2 (RNA-binding protein;Splicing factor U2AF 35 kDa subunit)
- rbm-22 (Pre-mRNA-splicing factor RBM22)
- let-858 (Pre-mRNA-splicing factor CWC22 homolog)
- snr-6 (putative small nuclear ribonucleoprotein E)
- rsp-2 (putative splicing factor, arginine/serine-rich 2)
- rsp-5 (putative splicing factor, arginine/serine-rich 5)
- rbd-1 (RRM domain-containing protein)
- ubl-5 (Ubiquitin-like protein 5)
- F40F8.11 (NADAR domain-containing protein)
- prp-4 (Pre-mRNA processing factor 4 (PRP4)-like domain-containing protein)
- snu-13 (Small nuclear ribonucleoprotein associated homolog 13)
- prp-3 (U4/U6 small nuclear ribonucleoprotein Prp3)
- syf-1 (Pre-mRNA-splicing factor SYF1)
- mog-1 (putative pre-mRNA-splicing factor ATP-dependent RNA helicase mog-1)
- lsm-6 (U6 snRNA-associated Sm-like protein LSm6)
- lsm-8 (U6 snRNA-associated Sm-like protein LSm8)
- sftb-1 (Splicing factor 3B subunit 1 domain-containing protein)
- grld-1 (RRM domain-containing protein)
- spk-1 (Serine/threonine-protein kinase spk-1)
- sftb-6 (Splicing factor 3B subunit 6-like protein)
- lsm-3 (U6 snRNA-associated Sm-like protein LSm3)
- nono-1 (NOPS domain-containing protein;RRM domain-containing protein)
- ncbp-1 (Nuclear cap-binding protein subunit 1)
- syf-3 (Pre-mRNA-splicing factor Syf1/CRNKL1-like C-terminal HAT-repeats domain-containing protein)
- snr-7 (putative small nuclear ribonucleoprotein G)
- eftu-2 (Tr-type G domain-containing protein)
- mog-5 (putative pre-mRNA-splicing factor ATP-dependent RNA helicase mog-5)
- Y57G11A.5 (RRM domain-containing protein)
- snu-66 (SNU66/SART1 family protein)
- snr-4 (putative small nuclear ribonucleoprotein Sm D2)
- stip-1 (Septin and tuftelin-interacting protein 1 homolog;Tuftelin interacting protein N-terminal domain-containing protein)
- rsp-6 (putative splicing factor, arginine/serine-rich 6)
- snr-3 (Sm domain-containing protein;putative small nuclear ribonucleoprotein Sm D1)
- dbr-1 (Lariat debranching enzyme)
- mdt-15 (Mediator of RNA polymerase II transcription subunit 15)
- rsp-7 (putative splicing factor, arginine/serine-rich 7)
- sup-12 (RRM domain-containing protein)
- teg-4 (Splicing factor 3B subunit 3)
- snr-5 (putative small nuclear ribonucleoprotein F)
- rsp-4 (putative splicing factor, arginine/serine-rich 4)
- rsp-8 (RNA-binding protein;RRM domain-containing protein)
- mog-2 (putative U2 small nuclear ribonucleoprotein A')
- gut-2 (U6 snRNA-associated Sm-like protein LSm2)
- hrpa-1 (Heterogeneous nuclear ribonucleoprotein A1)
- smi-1 (Gem-associated protein 2)
- lsm-5 (U6 snRNA-associated Sm-like protein LSm5)
- ptb-1 (RRM domain-containing protein)
- rsp-1 (putative splicing factor, arginine/serine-rich 1)
- ncbp-2 (Nuclear cap-binding protein subunit 2)
- rnp-7 (U1 small nuclear ribonucleoprotein 70 kDa)
- bud-31 (Protein BUD31 homolog)
- wbp-11 (WW domain-binding protein wbp-11)
- bud-13 (BUD13 homolog)
- snr-2 (putative small nuclear ribonucleoprotein-associated protein B)
- prp-40 (Pre-mRNA-processing factor 40 homolog B;WW domain-containing protein ZK1098.1)
- rnp-5 (RRM domain-containing protein)
- sap-49 (Splicing factor 3B subunit 4)
- sfa-1 (Branchpoint-bridging protein)
- plrg-1 (Pleiotropic regulator 1)
- repo-1 (Splicing factor 3A subunit 2)
- rsp-3 (putative splicing factor, arginine/serine-rich 3)
- rnp-3 (RRM domain-containing protein)
- snrp-200 (U5 small nuclear ribonucleoprotein 200 kDa helicase)
- snr-1 (Small nuclear ribonucleoprotein Sm D3)
- prp-6 (Pre-mRNA-processing factor 6)
- prp-9 (Matrin-type domain-containing protein)
- prp-31 (U4/U6 small nuclear ribonucleoprotein Prp31)
